# ESCRT II complex

Organism: Xenopus laevis
Source: Gene Ontology annotations
Aspect: cellular component
Evidence codes: IEA electronic annotation

An endosomal sorting complex required for transport and functions downstream of ESCRT I complex. It consists of the class E vacuolar protein sorting (Vps) proteins and is required for the membrane recruitment of ESCRT III complex and binds to ubiquitinated cargoes.

Genes annotated directly: part of, IEA (4):
- snf8.L (SNF8, ESCRT-II complex subunit L homeolog)
- snf8.S (SNF8, ESCRT-II complex subunit S homeolog)
- vps25.L (vacuolar protein sorting 25 homolog L homeolog)
- vps36.L (vacuolar protein sorting 36 homolog L homeolog)

Identifier: GO:0000814
Parent terms: is a ESCRT complex; is a membrane protein complex; part of endosome membrane
